Paslahepevirus balayani: curated Gene Ontology annotations
Source: UniProt-GOA
Evidence codes: IPI physical interaction

identical protein binding (molecular function, GO:0042802)
- D3VV84 (Capsid protein): enables, IPI with UniProtKB:D3VV84 PMID:21642534
